Gene list: TG(20:3(5Z,8Z,11Z)/16:1(9Z)/20:3n6)
Species: Homo sapiens
Database: Harmonizome dataset HMDB Metabolites of Enzymes
Link: http://www.hmdb.ca/metabolites/HMDB51019
Set type: metabolite
Association: protein-metabolite associations by manual literature curation
Measurement: association by literature curation

Genes (34):
APOE, MTTP, APOB, MGLL, APOA1, CD36, PNLIP, PNPLA3, MOGAT3, CETP, LIPA, LIPG, APOA5, CPT1A, MOGAT1, APOC3, DGAT1, LIPF, CPT2, LIPE, DGAT2, MOGAT2, P4HB, PNPLA4, APOA4,
PNLIPRP1, SLC27A1, PLB1, CPT1B, CES1, CEL, LIPC, LPL, PNLIPRP2
